Organism: Homo sapiens
Source: Gene Ontology annotations
Aspect: biological process
Evidence codes: IEA electronic annotation

Genes annotated directly (3):
- CTNNB1 (catenin beta 1): involved in, IEA
- FZD1 (frizzled class receptor 1): involved in, IEA
- WNT1 (Wnt family member 1): involved in, IEA

GO term: astrocyte-dopaminergic neuron signaling
Cell-cell signaling that mediates the transfer of information from an astrocyte to a dopaminergic neuron.
Identifier: GO:0036520
Synonyms: astrocyte-dopaminergic neuron cell signaling
Parent terms: is a glial cell-neuron signaling
